positive regulation of chromosome segregation
Homo sapiens, Harmonizome dataset GO Biological Process Annotations 2023

Any process that activates or increases the frequency, rate or extent of chromosome segregation, the process in which genetic material, in the form of chromosomes, is organized and then physically separated and apportioned to two or more sets. (Gene Ontology, GO_0051984)

Link: http://amigo.geneontology.org/amigo/term/GO_0051984
Set type: biological process
Association: gene-biological process associations from curated gene annotations
Measurement: association by literature curation

Genes (19):
SMC6, SIRT2, CDC6, NUMA1, AURKB, SMC5, NCAPD3, RAD18, CDK1, SMC4, NCAPG2, NCAPH2, NCAPH, NCAPD2, KAT5, RCC2, CCNB1, SMC2, NCAPG
